Organism: Homo sapiens
Source: MSigDB 2026.2.Hs, GO molecular function

Members (10):
- RPS3 (ribosomal protein S3)
- ALKBH1 (alkB homolog 1, histone H2A dioxygenase)
- NTHL1 (nth like DNA glycosylase 1)
- XRCC5 (X-ray repair cross complementing 5)
- NEIL1 (nei like DNA glycosylase 1)
- XRCC6 (X-ray repair cross complementing 6)
- OGG1 (8-oxoguanine DNA glycosylase)
- NEIL3 (nei like DNA glycosylase 3)
- NEIL2 (nei like DNA glycosylase 2)
- POLB (DNA polymerase beta)

Set: GOMF_CLASS_I_DNA_APURINIC_OR_APYRIMIDINIC_SITE_ENDONUCLEASE_ACTIVITY
class I DNA-(apurinic or apyrimidinic site) endonuclease activity
Exact source: GO:0140078
